Organism: Mus musculus
Source: miEAA, miRWalk GO mature

microRNAs (15):
- mmu-miR-217-5p
- mmu-miR-19b-3p
- mmu-miR-181a-5p
- mmu-miR-216a-5p
- mmu-miR-1a-3p
- mmu-miR-21a-5p
- mmu-miR-214-3p
- mmu-miR-503-5p
- mmu-miR-18a-5p
- mmu-miR-362-5p
- mmu-miR-20a-5p
- mmu-miR-205-5p
- mmu-miR-17-5p
- mmu-miR-486a-5p
- mmu-miR-15a-5p

microRNA set: GO0060736 prostate gland growth
